Set: Fetal Development-L2-Muscle-Smooth Muscle Cells
Species: Homo sapiens
Database: Enrichr library Azimuth 2023
Set type: marker genes of a cell type
Resource: https://azimuth.hubmapconsortium.org/

Genes (9):
DLGAP1, MYL11, BMP5, ABCC9, MYH11, EBF2, NCKAP5, NOTCH3, EGFLAM
